# Atp8a1

Organism: Mus musculus
Source: miEAA, miRTarBase mature

microRNAs (3):
mmu-miR-7b-5p, mmu-miR-9-5p, mmu-miR-19b-3p
